Organism: Mus musculus
Source: MSigDB 2026.2.Mm, Mammalian Phenotype Ontology

Members (7):
Sox2, Dst, Wnt10a, Pou2f3, Ngfr, Entpd2, Bdnf

Gene set: MP_ABNORMAL_GUSTATORY_SYSTEM_MORPHOLOGY
any structural anomaly of the organs involved in taste
Exact source: MP:0005500
